# lissencephaly 3

Organism: Drosophila melanogaster
Source: Alliance of Genome Resources disease annotations
Evidence codes: IEA electronic annotation

A lissencephaly characterized by brain malformations, microcephaly, developmental delay and epilepsy that has material basis in heterozygous mutation in the TUBA1A gene on chromosome 12q13.12.

Associated genes (4):
- alphaTub67C (alpha-Tubulin at 67C): implicated via orthology, IEA based on TUB1 (Sce)
- alphaTub84B (alpha-Tubulin at 84B): implicated via orthology, IEA based on TUB1 (Sce), TUBA1A (Hsa)
- alphaTub84D (alpha-Tubulin at 84D): implicated via orthology, IEA based on TUB1 (Sce), TUBA1A (Hsa)
- alphaTub85E (alpha-Tubulin at 85E): implicated via orthology, IEA based on TUB1 (Sce)

Identifier: DOID:0112232
Synonyms: LIS3; LISSENCEPHALY DUE TO TUBA1A MUTATION; LISSENCEPHALY TYPE 3; TUBA1A-ASSOCIATED TUBULINOPATHY; TUBA1A-RELATED CONDITION; TUBULINOPATHY-ASSOCIATED DYSGYRIA
Parent terms: is a lissencephaly; is a autosomal dominant disease; is a intellectual disability; is a microcephaly
